Organism: Homo sapiens
Source: Harmonizome dataset SynGO Synaptic Gene Annotations
Set type: biological term
Association: gene-biological terms associations from curated gene annotations
Measurement: association by literature curation

Genes (28):
ADRB1, ADRB2, APP, AVP, BDNF, CACNA2D1, CALCA, CALCRL, DMXL2, DVL1, FZD8, GNAI2, GRP, HTR1D, MEN1, NPFF, NPY, NPY1R, OPRD1, OXT, P2RX2, PDYN, PLAT, PLCB2, SLC18A2,
SST, STXBP5L, TAC1

Gene list: neuronal dense core vesicle
